GeneSigDB
Organism: Homo sapiens
Source: Enrichr
Each entry lists gene signatures transcribed from tables of published papers.

## 15073102-Table1a
Genes: BBC3, FGF18, MS4A7, GSTM3, FLT1, TGFB3

## 15073102-Table1b
Genes: FGF18, GSTM3, MCM6, NDC80

## 12098359-Table1
Genes: C4B, FCGR3, CD5L, B2M, MT-ND3

## 15073102-Table2a
Genes: DTL, DCK, ADGRG6

## 20068076-Table4
Genes: MIR34A, MIR34C, MIRLET7E, MIR191, MIR25

## 20068076-Table3
Genes: MIR103A1, MIRLET7B, MIR107, MIR191, MIR181A1

## 16371738-Table4
Genes: YWHAB, JUP, MRPS34, PPP1R1C, RPN2, OPHN1, PGA4, ZNF300

## 12970791-Table2b
Genes: FBXW7, HOXA9, MEIS1, DAD1, ERG

## 17390049-Table2
Genes: BRI3, RPS5, ZFC3H1, CHD2, ZNF148, ELK4

## 12586635-Figure1ab
Genes: BLK, MT2A, POU2F2, STAT1, CCL3, FMOD, HSPB1

## 12586635-Figure1aa
Genes: JCHAIN, MTMR6, RPS4Y1, NR4A1, HLA-DQA1

## 12495447-Table1
Genes: ATP5F1A, CD34

## 19726060-Figure4b
Genes: PIK3CB, CD82, PDGFA, ICAM1

## 19726060-Figure4a
Genes: MMP1, TIMP3, THBS1, FGF2, THBS2

## 19744330-GGIRTPCR
Genes: CDK1, MYBL2, CDC20, KPNA2

## 18661203-Table3
Genes: RALBP1, RASGRF1, PAX9, CCNH, ABL2, CDK2, JAK1

